Gene set: Siderosis
Species: Homo sapiens
Database: Enrichr library Rare Diseases AutoRIF ARCHS4 Predictions
Set type: genes associated with a disease
Resource: https://amp.pharm.mssm.edu/geneshot/

Genes (200):
INHBC, CYP4A22, ITIH1, CYP2D6, APOA5, OAF, GCKR, UROC1, F2, ACSM2B, HPD, PAH, AFM, HAO1, CFI, APCS, TFR2, FMO5, C8B, EPHX1, F5, AMDHD1, HNF4A, LRG1, G6PC1,
AMBP, C4A, AGXT, OGFR, HGFAC, FGB, ITIH4, MAT1A, RP4-608O15.3, CYP4A11, ACAA1, CREG1, C8A, MTND4P20, SLC66A2, MST1, UGT2B4, KNG1, RBP5, ADH6, CFHR4, SLC2A2, PLGLB2, TMEM176A, ABCB11,
NR1I2, RP5-966M1.6, AGXT2, SELENOP, DPYS, PCYT2, A1CF, PPP6R2, ACSM5, AGT, ACSM2A, PCK2, FTCD, C1RL, SDS, GRINA, FMO3, TAT, CTSZ, FGA, SAA4, MST1P2, ARG1, FCGRT, SLC25A47,
C9, TMPRSS6, CFHR5, CYP2C8, CFHR2, PGLYRP2, C3, F9, ABCG8, HPN, ASGR1, RXRA, MLXIPL, SLC38A3, AGFG2, HRG, SLC22A7, CYP4F3, CYP2E1, C4B, ADH1A, ASGR2, SEC16B, EHHADH, CYP4F2,
F12, TMEM127, ORM2, F7, CYP27A1, CFB, SERPINA4, C6, CFHR3, VTN, UGT2B10, C2, CYP2C9, FGL1, ARHGEF10L, SERPINF2, PON1, SLCO2B1, MGAT1, ALB, UGT2B7, CYP8B1, ORM1, C4BPA, ADH4,
BHMT2, NUCB1, FURIN, ABCB4, GYS2, APOC3, F13B, HPR, SERPINA11, GJB1, HSD17B6, PROC, CYP2A6, ITIH2, CTDSP1, TOM1, HP, PLG, HAO2, ALDH4A1, AOX1, TMT1A, POR, HPX, GAA,
APOH, C3P1, ASL, ACOT12, AKR1C4, LDHD, MBL2, HGD, ADH1C, BAAT, CPB2, CERS2, C5, APOF, F11, GRN, GLYCTK, APOC4-APOC2, APOC1, GBP7, SERPIND1, SERPINA7, SIRPA, SERPINC1, SLC22A1,
OSGIN1, SLCO1B1, WDR81, TMBIM1, GNMT, NR1H4, TDO2, PC, FGG, ANG, APOC2, CFH, H6PD, MAOB, CTSA, ACOX2, PRODH2, MAN2B1, ITIH3, TF, ANGPTL3, UGT1A4, FCN2, SERPINA1, OTC
